Organism: Homo sapiens
Source: Harmonizome dataset GO Biological Process Annotations 2023
Set type: biological process
Association: gene-biological process associations from curated gene annotations
Measurement: association by literature curation

Genes (45):
RARG SIX1 RBPMS2 HOXC9 NIPBL HOXB4 HOXD9 MESP1 HOXB9 HOXA4 SOX11 NEUROD1 MFAP5 DSCAML1 SOX17 FOXE1 OSR2 MFAP2 RYR2 HOXC4 SIX2 TCF21 FGFR2 TBX1 PPP1R35
MEGF8 EFEMP1 FOXF1 HOXD3 DYNC2I1 FBN1 ID2 TBX20 PDGFRA HOXA9 ALX1 FBN2 HOXA3 ALDH1A3 ACVR1 HES1 HOXB3 POLR2D HOXD4 FUZ

Set: embryonic organ morphogenesis
Morphogenesis, during the embryonic phase, of a tissue or tissues that work together to perform a specific function or functions. Morphogenesis is the process in which anatomical structures are generated and organized. Organs are commonly observed as visibly distinct structures, but may also exist as loosely associated clusters of cells that work together to perform a specific function or functions. (Gene Ontology, GO_0048562)
Link: http://amigo.geneontology.org/amigo/term/GO_0048562
